Organism: Homo sapiens
Source: miEAA, miRTarBase mature

microRNAs (2):
- hsa-miR-192-5p
- hsa-miR-215-5p

microRNA set: DBF4B
